regulation of protein localization (GO:0032880)
Rattus norvegicus, miEAA, GO Annotations indirect mature

microRNAs (8):
rno-miR-350, rno-miR-7b, rno-miR-34a-5p, rno-miR-16-5p, rno-miR-15b-5p, rno-miR-7a-5p, rno-miR-26a-5p, rno-miR-1-3p
